# spinocerebellar ataxia 37

Organism: Danio rerio
Source: Alliance of Genome Resources disease annotations
Evidence codes: IEA electronic annotation

An autosomal dominant cerebellar ataxia that is characterized by progressive ataxia and dysarthria, presenting in mid-adulthood, and has material basis in mutation to the DAB1 gene.

Associated genes (2):
- dab1a (DAB adaptor protein 1a): implicated via orthology, IEA based on DAB1 (Hsa)
- dab1b (DAB adaptor protein 1b): implicated via orthology, IEA based on DAB1 (Hsa)

Identifier: DOID:0050984
Synonyms: SCA37; spinocerebellar ataxia type 37
Parent terms: is a autosomal dominant cerebellar ataxia
